Ovol1 (ovo like zinc finger 1)
Mus musculus, RegNetwork

Targets (2):
- Myc (Myc proto-oncogene, bHLH transcription factor)
- Id2 (inhibitor of DNA binding 2)
